Organism: Drosophila melanogaster
Source: FlyBase phenotype annotations (phenotypic class, or the anatomical structure affected)

Genes whose perturbation gives this phenotype (1):
- Sema2a (Semaphorin 2a): Sema2a<hs.Tl> PMID:7758117

Phenotype: larval VO2 motor neuron of abdominal 1 neuromere
Larval VO2 motor neuron with its soma in the abdominal 1 neuromere. It crosses the segment boundary and innervates musculature in the abdominal 2 segment. It forms type Ib synapses to a muscle cell of abdominal 2 ventral oblique muscle 2.
Identifier: FBbt:00002201
Synonyms: A1 MN14-Ib; A1 RP1 MN; A1 VO2 MN; abdominal 1 MN14-Ib; abdominal 1 RP1 MN; abdominal 1 VO2 MN
Parent terms: is a larval abdominal 1 neuron; is a larval A1-7-innervating VO2 motor neuron
